Organism: Caenorhabditis elegans
Source: WormEnrichr library GO Biological Process 2018
Set type: genes annotated to a Gene Ontology biological process

Genes (12):
mec-4 mec-5 mec-12 mec-1 mec-6 mec-18 mec-10 mec-9 mec-2 mec-7 mec-14 mec-15

Set: detection of mechanical stimulus involved in sensory perception of touch (GO:0050976)
